Disease: Gaucher's disease
Species: Xenopus tropicalis
Database: Alliance of Genome Resources disease annotations
Description: A sphingolipidosis characterized by deficiency of the enzyme glucocerebrosidase which results in the accumulation of harmful quantities of the glycolipid glucocerebroside throughout the body, especially within the bone marrow, spleen and liver.
Identifier: DOID:1926
Synonyms: acid beta-glucosidase deficiency; acid beta-glucosidase deficiency disease; cerebroside lipidosis syndrome; chronic Gaucher disease; Gaucher disease; Gauchers Disease
Parent terms: is a sphingolipidosis
Child terms with annotated genes: atypical Gaucher's disease due to saposin C deficiency (1)
Evidence codes: IEA electronic annotation

Associated genes (3):
- pklr (pyruvate kinase L/R): implicated via orthology, IEA based on PKLR (Hsa)
- psap (prosaposin (variant Gaucher disease and variant metachromatic leukodystrophy)): implicated via orthology, IEA based on Psap (Mmu)
- tnf (tumor necrosis factor): implicated via orthology, IEA based on TNF (Hsa)
